HP_NONCOMPACTION_CARDIOMYOPATHY
Homo sapiens, MSigDB 2026.2.Hs, Human Phenotype Ontology

Noncompaction cardiomyopathy. A type of cardiomyopathy characterized anatomically by deep trabeculations in the ventricular wall, which define recesses communicating with the main ventricular chamber. [https://orcid.org/0000-0002-0736-9199, PMID:15210614, PMID:24282766]

Exact source: HP:0012817

Members (21):
- C10orf71 (chromosome 10 open reading frame 71)
- CRLS1 (cardiolipin synthase 1)
- DHX9 (DExH-box helicase 9)
- DNAJC19 (DnaJ heat shock protein family (Hsp40) member C19)
- DST (dystonin)
- DTNA (dystrobrevin alpha)
- EMD (emerin)
- MIB1 (MIB E3 ubiquitin protein ligase 1)
- MLYCD (malonyl-CoA decarboxylase)
- MYL2 (myosin light chain 2)
- MYOCD (myocardin)
- MYSM1 (Myb like, SWIRM and MPN domains 1)
- NONO (non-POU domain containing octamer binding)
- RNU4ATAC (RNA, U4atac small nuclear)
- RYR2 (ryanodine receptor 2)
- SDHA (succinate dehydrogenase complex flavoprotein subunit A)
- SDHAF1 (succinate dehydrogenase complex assembly factor 1)
- SDHB (succinate dehydrogenase complex iron sulfur subunit B)
- SDHD (succinate dehydrogenase complex subunit D)
- TBX5 (T-box transcription factor 5)
- TPM1 (tropomyosin 1)
